Organism: Mus musculus
Source: Gene Ontology annotations
Aspect: molecular function
Evidence codes: RCA reviewed computational analysis; TAS traceable author statement

Genes annotated directly (12):
- Ogn (osteoglycin): enables, RCA (occurs in lung; occurs in colon) PMID:22159717; RCA (occurs in islet of Langerhans) PMID:28071719
- Prelp (proline arginine-rich end leucine-rich repeat): enables, RCA (occurs in lung; occurs in colon) PMID:22159717; RCA (occurs in islet of Langerhans) PMID:28071719
- Vcan (versican): enables, RCA (occurs in lung; occurs in colon) PMID:22159717
- Dcn (decorin): enables, RCA (occurs in lung; occurs in colon) PMID:22159717; RCA (occurs in islet of Langerhans) PMID:28071719
- Aspn (asporin): enables, RCA (occurs in lung; occurs in colon) PMID:22159717; RCA (occurs in islet of Langerhans) PMID:28071719
- Lum (lumican): enables, RCA (occurs in lung; occurs in colon) PMID:22159717; RCA (occurs in islet of Langerhans) PMID:28071719
- Bgn (biglycan): enables, RCA (occurs in lung; occurs in colon) PMID:22159717; RCA (occurs in islet of Langerhans) PMID:28071719
- Spock2 (sparc/osteonectin, cwcv and kazal-like domains proteoglycan 2): enables, RCA (occurs in islet of Langerhans) PMID:28071719
- Ambn (ameloblastin): enables, TAS PMID:9786327
- Hapln1 (hyaluronan and proteoglycan link protein 1): enables, RCA (occurs in colon) PMID:22159717
- Hspg2 (perlecan (heparan sulfate proteoglycan 2)): enables, RCA (occurs in lung; occurs in colon) PMID:22159717; RCA (occurs in islet of Langerhans) PMID:28071719
- Prg2 (proteoglycan 2, bone marrow): enables, RCA (occurs in islet of Langerhans) PMID:28071719

Further genes annotated to more specific terms (2):
Amelx, Enam

GO term: extracellular matrix structural constituent conferring compression resistance
A constituent of the extracellular matrix that enables the matrix to resist compressive forces; often a proteoglycan.
Identifier: GO:0030021
Parent terms: is a extracellular matrix structural constituent
Child terms with annotated genes: structural constituent of tooth enamel (3)
